Organism: Homo sapiens
Source: miEAA, NPInter mature

microRNAs (2):
- hsa-miR-193b-3p
- hsa-miR-3170

microRNA set: NT5C2
